# Fbxl19 (F-box and leucine-rich repeat protein 19) (part 2 of 2)

Organism: Mus musculus
Source: TFLink, small- and large-scale evidence

Targets, continued:
Hddc3 Dmap1 Lonp2 Gps2 Ece1 Rheb Zbtb25 Cep76 Zmiz1 Hps3 Prtn3 Fbxo7 Rab8a Thoc7 Mrpl52 Slc26a2 Tmco4 Gdf7 Tmem95 Mt2 Pten Med25 Park7 Dnajb14 Ddx39b
Parn Tbl3 Dbnl Tex14 Stxbp5 Cdkl2 Apbb1 Prtg Tmem186 Ndufa11 Hemk2 Atad2b Marchf3 Pradc1 Ctnna3 Fastkd2 Slc25a29 Nubp1 Ptp4a1 Golga5 Cfap69 Tirap Odad4 Arl15 Zc3h7a
Foxb1 B4galt2 Ccdc3 Dhrs1 Atp6v1h Basp1 Cggbp1 Vmn1r4 Psmf1 Stox2 Rgs7 Ticam2 Olfml2a Hlf Tbk1 Tssc4 Rab3gap1 Sdha Zfp696 Chn2 Mea1 Elfn2 Cirbp Hoxa4 Rad54l2
Nudt19 Wipf2 Chrd Sf3b4 Jarid2 Esyt2 Wipf3 Wac Rnf126 Mcrip2 Clec2l Gls2 Yipf3 Atp9b Pcmtd1 Mgat5b Srsf11 Plcb4 Ptpa Setd3 Dcp1a Tmf1 Guf1 Mtf1 Pitpnm2
Xrn2 Entrep1 Tmem167b Tle4 Mtus1 Ap1g1 Rasal3 Parp3 Samd1 Col25a1 Tmed2 Hsf5 Setbp1 Mpp3 Usp13 Plcd1 Kcnc1 Ap4e1 Adnp2 Ctu2 Sncb Slco3a1 H2ac18 Nav1 Gabra2
Arl6ip6 Epo Sec22a Adpgk Dusp7 Ark2n Lsm1 Metap1d Mrgbp 9130213A22Rik Stam2 Trim35 Cdc42ep4 Reps1 Ccnjl Cask Abraxas1 Ctsc Cd55 Cul4a Cwf19l1 Pvr Ikzf3 Eif4g2 Mrps27
Smcr8 Zfp37 Cnr1 Armc6 Tax1bp1 Mex3d Tbp Ube2l3 Col4a3 Trim37 Nubpl Msl2 Amfr Prcd Mvk Rmnd5a Nab2 Rnf215 Sharpin Paqr9 Ube2d2b Snai3 Efr3a Clcn3 Erbin
Hook2 Ndufb5 Polr3d Slc12a2 Tpm1 Champ1 Prkce Thg1l Rnf166 Dag1 Zfp768 Sall4 Zc3h6 Cobl Rassf3 Tet3 Wnt2 Cox17 Bckdk Bmi1 Shc3 AA474408 Zfp994 Ubn2 Pstpip2
Kars1 Erlec1 Cacybp Ctnna1 Chst15 Tbl2 Snx33 Lyzl4 Pdzrn3 Uap1 Tex2 Sucla2 Vps35 Herc3 Aak1 Plxdc2 Ssbp2 Cwc15 Trim47 Rps10 Mgll Plagl1 Rasef Spsb4 Trmo
Fbxl14 Synj2 Mettl8 Slc37a3 Yjefn3 Smchd1 Rpl9 Pcdh9 Septin6 Ankrd28 Krtcap3 Phf23 Tbc1d22a Coa4 Dcaf13 Wnt9b Gm10762 Nfia Vmp1 Eef1akmt4 Nodal Sdcbp Nr5a1 Ccdc112 Acadsb
Arnt Pomgnt2 Tpcn1 Zfand3 Lhx1 Mob2 Smyd5 Ccdc107 Adora2b Uimc1 Zfp62 Cbln2 Azi2 Wnt5b Zfp395 Ash1l Prkcsh Zfp423 Coch Spats2l Tgfb1 Hmx2 Lrrcc1 Kif9 Lasp1
Cers5 Prkg1 Itm2b Cnih3 Naaa Lamb2 Flywch1 P3h3 H13 Fndc3b Polr1has Plpbp Pcnx1 Caprin1 Rpl10a Nop14 Igfbp2 Dnaja2 Ccdc134 Ccdc88a Foxp1 Gclm Mtbp Bop1 Golt1b
Rnft2 Ralgds Nsg1 Glod4 Trabd Prr14 Rsad1 Pafah1b2 Lyrm2 Mims1 Mcmbp Zc3h4 Tnfsf9 Ripk1 Rubcn Erg28 Nrf1 Yif1a Ten1 Cop1 Kcnj12 Zdhhc4 Ccdc62 Wdr12 Ebf4
Mydgf Tmem116 Faf1 Pdap1 Afg1l Wdr91 Mcfd2 Eid2 Ecd Lpcat4 Catsperd Pou2f1 Spryd7 Lcor Fyttd1 Kirrel1 Zfp142 Gm21985 Pdik1l Dok6 Dok7 Akap7 Neurl1a Sdc4 Fam13c
Gpr173 Cirsr Zmpste24 Mt3 Slx4ip Zbtb2 Zbtb5 Tmem38a Phox2a Ctdsp2 Rpl36a Puf60 Pi4ka Pcsk7 Gtf2h1 Gpr25 Aasdh Mier3 Senp7 Frg2f1 Dhx30 Bmper Rere Traf6 Mtf2
Utp14a St7 Ntrk2 Cfap410 Cfap221 Spag16 Csrnp2 Fubp3 Tln1 Hace1 Rpl36 Rtca Atp5mg Hscb Atp5pb Cdk2 Klhdc3 Kdelr2 Cdr2 Slc12a6 Ggact Ndfip1 2810408A11Rik Kctd15 Ints5
Adap1 Zng1 Mesd Zw10 Rita1 Pinx1 Ccdc184 Dcaf10 Nectin1 Btbd2 Slc25a12 Vamp2 Otud7b C130073F10Rik Zfp326 Paip1 Ing5 Selenoo Rdh10 Pphln1 Hs6st1 Zfp109 Pom121 Rnf111 Pik3ip1
Eny2 Sulf2 Psmd4 Ybx3 Hps6 Exd2 Tbr1 Pfn4 Thap4 Meis2 Ccdc177 Meaf6 Pigc Slc9d1 Qdpr Gga1 Ankhd1 Rprm Tbx18 Nup62cl Acaa1a Dmxl2 Fbxl3 Shisa9 Flcn
Mrpl18 Tab1 Stk39 Hes5 Bahcc1 Pkib Arhgap12 Prss23 Slc6a9 Map6 Cnn3 Sapcd2 Mpv17l Dnajc2 Rhoq Adgrb3 Hspd1 Abtb2 Plec Ints8 Usp21 Afg3l2 Ankrd13c Fadd Herc1
Epc2 Fdxacb1 Cox5a Ccdc47 Carm1 Rnf19a Mef2a Lap3 Tenm4 Bcas2 Vopp1 Frs2 Prdx1 Stx11 Slc25a31 Rps8 Anapc11 Hnrnpc Golga4 Slc38a10 Nfix Selenom Afg3l1 Zfp93 Tmem163
Atp10a Ppp1r3c Banf1 Spata6 Tmem132b Tada3 Ctcf Mis12 H1f3 Furin Ddx39a Vwa2 Ankrd40 Asb8 Ehmt2 Pdcd5 Ano10 Jkamp Ptpn13 Tnk2 Myo1d Dixdc1 Zfp579 Mpc1 Castor1
Lrrc46 Nufip2 Pomc Iqch Mtx1 Vars2 Tsr2 Asic1 Klf16 Wdr35 Gstm1 Gnpda1 Ambra1 Uqcrh Psmd3 Apcdd1 Hbp1 Tceanc2 Klhl2 Ccdc59 Socs5 Nrn1 Grik4 Rab18 Atp5pd
Opa3 Kctd6 Smarce1 Slc4a4 Ppp1r10 Lnx2 Ttc39a Asphd2 Map3k1 Ccnt1 Skor1 Cdiptos Crtac1 Ppp1r9b Sdhd Vegfb Tfcp2l1 Zdhhc6 Gm9776 Col26a1 Pdlim7 Pop7 Polr2d Kifbp Shisa6
H2bc18 Gja4 Rasgrp2 Slc16a13 Ate1 Prom2 Elf2 Borcs7 Usp4 Pex14 Sanbr Ktn1 Ppib Mdga2 Mrto4 Med21 Auts2 Bivm Gatad2b Ly6k Usp12 Tollip Pop5 Ttc17 Tmem158
Arhgef11 Slc35a2 Prpf8 Cdc73 Gfod2 Dhps Stk38 Tmem175 Sfpq Mrm3 Dhx57 Pura Kmt2d Slc2a8 Ap3b1 Spns1 Scrn3 Gpbp1l1 Dusp16 Cnnm1 Nkx1-2 St8sia2 Ccdc30 Stk32c Zfp740
Zfp24 Fastkd1 Acer2 Kazn Magt1 Fam221a Zfp850 Zmym4 H2ac25 Pik3ca Ncbp2as2 Fbxo2 Tarbp2 Ogdhl Chst2 Fam222a Diaph2 Npc1 Psmg4 Asb7 Ralgps2 Rnf123 Prkcb Rapgef2 Etl4
Sgms2 Stx1b Ern1 Kcnma1 Zfp367 Mtg1 Phf14 Cdk5rap3 Rbbp4 Irx4 AW554918 Plxnb1 Cux1 Nxf1 Naa10 Depdc7 Mrtfb Nup43 Fev Itsn2 Nol4l Sltm Calm3 Ube2e3 Cenpt
Kansl1l Ier3ip1 Sv2c Wbp4 Pih1d2 Cav1 Ssr1 Map4k3 Tardbp Tcf24 Itpk1 Arhgef17 Bet1l Ndufaf8 Cdc34 Mettl25 Gabrg3 Racgap1 Gata3os Cdh10 Dio3 Tcfl5 Accs Glp1r Iqsec1
Cdon Rps6ka6 Nr2c2 Tmem11 Vps36 Ina Ulk1 Ostm1 Zfp341 Oat Exoc1 Gpr12 Cul1 Cep126 Prx Camk2n2 B4galt1 Lsm11 Rnf26 Hmgn1 Ranbp1 Suz12 Atraid Stub1 Parp9
Emc1 Tbc1d19 Zbtb1 Atoh7 Rb1cc1 Kmt2a Aqp5 Fahd1 Adgrb1 C8g Ddx43 Ikzf5 Fbxo44 Ago3 Fermt2 Sema4c Kansl3 Klhl42 Spry2 Gm29394 Zfp385b Eya3 Fimp1 Dzip1l Rpl18
Hpn Nucb1 Prpsap1 Mid1ip1 Bicd1 Mob4 Mid1 Mepce Mnt Sec14l2 Bcl2l13 Cul9 Taco1 Cdh24 Nr2e1 Dnajb2 Lin9 AU041133 P4ha2 Vps9d1 Naa35 Cecr2 Asb6 Col2a1 Ttc4
Tusc1 Nusap1 B4galnt3 Tbc1d7 Slc6a20a Sos1 Dph6 Mindy1 Ipo13 Cenpb Irf2bpl Gtf3c4 Yars2 Pld2 Dna2 Nfatc2 Arhgap39 Cog7 Pigl Fgf18 Tll1 Stard6 Plekha3 Evi5 Camk1d
Clpb Klhl18 Jmjd1c Fnbp1 Gtf2ird2 Bend7 Hdgf Rprd2 Rasl10a N4bp1 Rpain Bhlhe41 Tmem223 Slc2a1 Unc93b1 Inhca Itpr2 Nme1 Csmd1 Aktip Drg2 Gad1 Thra Arhgap8 Zfp57
Lrrc2 Spata33 Hmgn2 Ddx20 Srprb Ptpn4 Dipk1c Gtf2h2 Stx1a Ercc2 Cfap298 Zfp444 Dgki Ttc9b Prox1 Tspan9 Akap13 Sumo2 Vps16 Ptges3l Gabarap Fam184a Pigh Recql Tmc6
Calm1 Mrpl53 Trpc4ap Gbx1 Parg Ppp1r2 Mrps18b Chchd1 Fxr1 Sec61a2 Wdr93 Cartpt Notum Hat1 Alg11 Macf1 Tmem178 Fam219b Fgfrl1 Srebf1 Slbp Kpnb1 Kbtbd11 Slc43a2 Ppm1a
Mtcl1 Rffl Fbxw17 Qrich1 Lrrc42 Dohh Itga2b Cep57l1 Syt7 Etnk1 Mtfr2 Tac1 Suds3 Rxfp4 Grip1 Csrp1 Mlkl Ggt7 Tinagl1 Nek2 Lpin2 Cyb5rl Rassf1 Plekhh2 D930020B18Rik
Sbspon Rb1 Kcnk10 Dlat Pygo1 Rwdd1 Fgf20 Chek2 Mkrn1 Arhgef16 Mrpl21 Zfp809 Rnf114 Ppp2r3d Chmp6 Fancl Pum1 Grik2 Hoxd13 Tex15 Atp5po Ccdc146 Bag4 Gm10775 Prkab2
Grpel2 Fam89b Arhgef7 Rreb1 Cep290 Frmd6 Wbp2 Map7d1 Ptpn21 Kat2b Polr3e Bach2 Mpped1 Pitx2 Tfdp2 Rabgef1 Map2k2 Septin3 Qtrt1 Vhl Alx3 Kcp Gas2 Bcar3 Pi4kb
Cabp2 Srm Tead3 Gadd45g Txndc12 Slc19a1 Zfp942 Pms2 Txnrd1 Rad18 Gsk3b Srpra Slain2 Lrrc8d Ndufb8 Gemin7 Ripk4 Rrm2 Cry1 Fzd6 Lrp11 Rab20 Snx15 Prkd1 Synpo
Tgfb3 Enpp4 Arhgap31 Lsm12 Rps15a Atp6v0c Pdlim5 Mettl5 Fam120a Grik5 Hp1bp3 Hspa12a Hspa9 Arl6ip5 Qki Sfmbt1 Get4 Zwilch Scn8a Mettl24 Slc22a23 Ctdspl Pcdhga2 Dab2ip Dus4l
Arfgap1 Shb H3c2 Zfp148 Arhgap26 Kalrn Txndc9 Zfp40 Nfyb Mettl1 Ehd1 Gskip Topbp1 Maneal Bcl11a Arhgap20 Sec22c Zranb2 Pole3 Cryz Lclat1 Atp2b2 Ccdc18 Ecel1 Mxd3
Xylt2 Tspan5 Mn1 Esrp1 Gm3411 Mrpl10 Nploc4 Zc3h12c Crebrf Dhfr Gaa Prss50 Fstl3 Hdac4 Pdcd2l Bpnt1 Cit Dysf Hipk3 Nap1l1 Unc45b Ntn3 Rcc1 N4bp2 Arid4a
Tdrd7 Ccnb2 Agfg1 Larp1b Pitx3 Tm9sf1 Sccpdh Usp43 Kcnk9 Vdac3 Man2b2 Rab15 Zfp105 Pbx1 Dazl Nrros Rxrb Atxn7l3 Ddhd1 Hsd17b7 Vax2 Izumo4 Rusf1 Gpc5 Nalf2
Scaf1 Six1 Tesmin Mtmr10 Rhbdl3 Scube3 Mkks Trappc13 Cmpk1 Tsga10 Catsper2 R3hdm2 Rfc4 Gfra4 Nkx1-1 Zfp507 Ppargc1b Ca2 Far1 Ralgapa1 Snapc3 Fam89a Mrpl1 Cabp7 Ryr3
Mon1b Nop58 Gabpa Dnaaf1 Lsm6 Bag5 Hhex Smdt1 Pknox1 Cspp1 Ndufs1 Pdgfc Mcrip1 Zfyve9 Mylip Riok2 Atp9a Impa1 Mapkbp1 Kank4 Gata2 Agfg2 Six6 Actr3b Card10
Ncdn Gdf6 Uggt2 Lrrc4 BC034090 Svbp Dll1 Nkx2-2 Prdm6 Pm20d2 Shank3 Atg7 Bcl3 Cd34 Prrg2 Rnf212 Irs2 Pakap Dut St6gal2 Parpbp Arl4a Ranbp9 Cnppd1 2410002F23Rik
Fem1b Pdgfra Armc8 Pttg1ip Gnaq Ube2k Dlx1 Nebl Agk Psmd1 Fam131a Rbm48 Erp29 Sigmar1 Maoa B3galt4 Zfp532 Sptb Vps26c Rpl12 Ube4b Swsap1 Ptpn12 Tpgs2 Tmie
Ppp2r1b Nagpa Cdh7 Asap2 Scamp3 Actn4 Tulp4 Cic Pgap4 Lsm14b Cdc123 Cse1l Rmdn1 Mrps7 Ttc39d Rnf187 Dbp Msh5 Znrf1 Slc12a9 Trim2 Bltp1 Il17d Ankrd52 Atp5pf
Ufsp2 Rev1 Tpp2 Abhd18 1700001O22Rik Gpr3 Srsf4 Prdx2 Pum2 Atp5f1a Rbm24 Mal Lzic Slc8a3 Tmem268 Ptgr3 Col4a4 Amh Znrf2 Rpn2 Mrpl3 Faah Sde2 Wnt5a Golga3
Ecpas Vcf1 Dalrd3 Rhobtb3 Srcap Hnrnpd Purg Kank2 Cfl2 Rtn4 Cwc27 Edf1 Atp5f1d Slc25a51 Cep170b Gtf2f2 Ccdc127 Zc3h15 4930558K02Rik Npepl1 B9d1 Thada Nhs Agtrap Homer1
Fan1 Antkmt Rnf169 Lztfl1 Hsd17b4 Orai1 Emilin2 Hcn4 Hmgb3 Smpd4 Larp4 Eif2ak3 Tbrg4 Arf1 Cog4 Lrrc51 Ophn1 Hoxa6 Dap3 Chpf Wdr25 Usp30 Wdr82 Zfp592 Tradd
Azin1 Zscan25 Ndrg1 Pth1r Cpne9 Rnf13 Dnajc8 Pign Clcc1 Pan3 Fhod3 Cnn2 Wdr37 Rab40b Rab7 Vmac Pkn3 Mlxipl Zfp335 Syne3 Pde5a Eif3f Polr2b Nop56 Agpat2
Pold3 Gpr155 Cyb5r3 Pdk1 Insyn1 Ramp1 Fads2 Uhrf2 Mrpl39 Setd1b Upf3a Snrpc Trim14 Hic2 Erbb4 Fnbp1l Srrt Dhx40 Dock5 Slc6a2 Pabpc1 Bcas1 Spcs1 Sugp1 Hunk
Exosc10 Dido1 Smpd5 Trpc4 Hoxa5 Oxr1 Limch1 Fancf Arid3c Ccdc86 Ccne1 Akirin1 Ucp2 Mkln1 Ebag9 Sertad1 Hspa8 Hspa1b Khdrbs2 Cdc14b Ighmbp2 Ccer2 Map3k8 Add3 Lmx1a
Cbx2 Saal1 Zfp451 Fignl1 Cux2 Sacs Serpini1 Mxd1 Letmd1 Alyref Eif4enif1 Tsku Rab14 Son Rnf10 Sgf29 Zfp563 Pyroxd1 Mgarp Slc25a22 Nell1 Dusp8 Sephs1 Peli1 Rbmxl1
Ran Spdye4b Rap1gap2 Klhdc8b Dlgap4 Arid1b Smad6 E2f6 Abcg4 Tatdn3 Nckap1 Scg3 Ldha Raph1 Fhip1b Ptprj Ppp1r18 Ptgfrn Wscd2 Trappc8 Samd4 Gramd2a Dbr1 Teddm2 Asic2
Zfp574 Lamtor3 Fscn1 Klf13 Tnpo1 Slc4a3 Tut4 H60b Cdcp1 Brpf3 Dmtn Tnrc6c Nab1 Myo15b Slc30a1 Raf1 Ncs1 Cyth1 Uba6 Fam161b Trpc1 Rgs6 Nle1 Asah1 Niban1
Ss18 Jade2 Ggct Cand1 Grin2b Casz1 Guk1 Zfp551 Kdm4d Dhrs7 Cct8 Tmem107 Csnk2b Bicdl1 Gbgt1 Adgrl3 Pde7a Hsbp1 Ube2m Cald1 B4galt5 Mycbp Psmg1 Atg4c Alg12
Smtnl2 Pgk1 Klf3 Cers2 Nsrp1 Wrap73 Atp6v1c1 Zfp866 Dusp2 Fam8a1 Ccdc57 Col4a2 Chchd2 Fgfr2 Grid2ip Irf2 Eme1 Wwc2 Ece2 Stk32a Gpatch8 Sod1 Zfp619 Jph1 Sox21
Exoc6b Stt3b Rhob Raly Micos13 Sox12 Zfp287 Smarcd3 Dennd5a Htr1b Chd4 Flii Igf2bp1 Ptprd Rpl27 Creb3 Hspa4l Usp35 Aph1b Chmp2a Ahrr Nos1 Ubqln1 Yju2b Lifr
Bfsp1 Cops8 Meiob Klk8 Clns1a Pds5a Id3 Cnot6 Ptcd2 Tgds Rsl24d1 Slc35b2 Dchs1 Spout1 Tap2 Tmem198 Grk4 Kank1 Xrcc3 Socs2 Gm27021 Eef1b2 Cyren Pbx3 Sack1h
Twist1 Diaph1 Tmem42 Spring1 Clcn6 Pip5k1b Onecut3 Ssh1 Josd2 Atp6v1a Hoxa9 Wdr41 Kdm8 Zbtb46 Egr1 Coxfa4l2 Ddx47 Rasgef1b Gm10717 Htra3 Tmbim1 B3galt6 Taf6l Efcab9 Hyi
Dusp1 Rpl5 Gabrd Pcgf2 Mrc2 Fgf13 Rab3a Pou4f2 Atxn7l1 Ctnnb1 Rnls Tcf4 Mier1 Fbxo32 Supt3 Noxo1 Arc Cep83 Cdc25a Klhl23 Fbxo30 Fbxo43 Pygo2 Acvr1c Upf1
Oxsr1 Atg4b Gkap1 Dusp11 Wwp1 Dym Insig1 Trim7 Polr3gl Sgms1 Hook3 Flt1 Tsc22d2 Sox17 Pde4dip Kcng2 A330017A19Rik Ccna1 Tapt1 Aimp2 Klf4 Fbxo34 Nit2 Atp8a1 Sec31a
Sobp Plpp1 Rab5if Cdc26 Nt5m Gabpb2 Aagab Slc2a3 Gga3 Sumo3 H2-Q6 Mxra8 Cldn7 Mycn Appl1 Cul3 Fchsd2 Fnbp4 Gpc3 Rab11fip4 Tmed5 Daxx Rnf207 Psme3 Senp1
Epm2aip1 Atp5f1e Pdpr Mcph1 Fmc1 Pank1 Mex3c Caskin2 Foxj3 Arhgef4 Brat1 Rnft1 Als2cl Wdr26 Entrep3 Dcaf17 Gm43517 Mrps2 Pemt Rabep2 Obsl1 Gjd2 Carf Bptf Col4a1
Fam98c Cnep1r1 Rnf208 Dyrk1b Lrrc8c Ube2e2 Hip1r Dyrk1a Ttll8 Tmem229b Nxph2 Otub1 Chd1l Odc1 Arrdc3 P4htm Synm Rnf4 Midn Pofut2 Atp2b1 Kras Ccdc71l Aurka Rps20
Slc25a36 Nrxn2 Tmem64 Nmnat1 Nsd2 Dmc1 Adat1 G430095P16Rik Fam98a Hsp90aa1 Foxf2 Tdp2 Yod1 Hrh3 Nfib Acvr1b Oscp1 Cpne2 Nfe2l1 Zc3hav1l Pyurf Tacc3 Me3 Draxin Dennd6b
Xpot Tcf7 Dpp10 Camta1 Rnf170 Tbc1d14 Ccz1 Ctbp2 Tanc1 Serac1 Pde8a Plxnc1 Cyb5d2 Fign Maskbp3 Usp32 Rnf44 Chadl Snx11 Tent4b Copb1 Hint1 Tmem168 Hs3st5 Med12l
Gatad2a Mplkip Actn3 Bambi Gse1 Bcor Uck1 Rnf157 Cep41 Stag1 Birc6 Prr3 Cachd1 Slc39a11 Mrpl30 Dhx16 Gm28778 Ascl5 Dcaf15 Agap3 9030612E09Rik Rpap3 E2f3 Kcnh3 Gsx1
Bcs1l Pmaip1 Csf1 Abhd13 Abi2 Msh3 Zdbf2 Prrt4 Mthfr Enoph1 Kifc1 Agbl5 Garem2 Fancm Nfkb1 Spice1 Rxylt1 Ss18l2 Rbfox3 Rhoa Cab39 Xbp1 Psmb6 Iars1 Cbx4
Zhx2 Rpl13 Hmg20b Prdm5 Gtf3a Stim1 Tmem106b Zscan2 Fut8 Myo1c Zfp219 Ptpn5 Dsn1 Nup54 Tmem167 Zbtb18 Bcl2 Emc8 Celsr1 Pcmt1 Fbxw5 Spg11 Jazf1 Shisal2a Zc3hc1
Git1 Brd7 Spast Coq8a Oxct1 Mnx1 Rnf19b Mgat4b Unc5a Mief1 Cilp2 Rbck1 Gpbp1 Pmm1 Eef2k Ssbp1 Tsacc Elovl6 Polb Meioc Aunip Inha Ndufs7 Ppp4r3b Narf
Spred1 Rps15 Taf1d Foxc2 Zfhx2 Zfp553 Cpsf7 Grm3 Myl4 Mrpl15 Smc2 Mzt1 Spred3 Cdc42bpb Zfp318 Pcbp3 Med16 Ubn1 Celf5 Dtwd1 Wdr53 Zglp1 Entpd1 Ankrd34b Vav3
Crat Ywhaz Acbd6 B4galt4 Amd1 Hmx3 Carinh Kcnd3 Npm3 Gjc1 Bbs7 Dnajc19 Tnfaip8 Tpt1 Igf2bp2 Adam23 Rrp1b Trmt10c Phf13 Itprip Polr1d Camk2b Maf Neurog1 Sema6a
Grp Cpsf6 Obi1 Smim19 Snx1 Ube2q2 Ppdpf Zrsr2-ps1 Ccdc73 Kctd1 Rwdd4a Rrp9 Dcdc2a Edn3 Fancd2 Gpn1 Cdh11 Pacs2 Tbkbp1 Lsm3 Apba2 Gfer Katna1 Lhx9 Exoc2
Psma7 Usp47 Nsa2 Ephb2 Maml1 Mcm7 Trim23 Bax Oga Jag1 Dlc1 Idh2 Dbndd2 Atf1 Ring1 Polq P2rx3 Dedd2 Acox1 Acer3 Exosc7 Pbx4 Xkr6 Gm10644 Tmem267
Tnpo2 Tmbim4 Akt2 Gtf2a2 Tchp Pax5 Tfap2c Ubiad1 Eif1 Polr1c Fbxl7 Onecut2 Aida Six2 Ptbp3 Sidt2 Tox2 Taf11 Mapk6 Ccdc85b Arhgap33 Pigv Sipa1l1 Fbln7 Tmem130
Dnajc15 Rfx7 Rab34 Prkab1 Hmgb1 Tfeb Tbx5 Pgm2 Magohb Cntn2 Iqck Klhdc10 Mrpl48 Ppm1h Mark2 Rspo1 Cotl1 Fgd4 Las1l Rbm6 Man1a2 Tmem178b Trim67 Itgav Lpin1
Kirrel3 Mgat4f Chmp1a Afap1l1 Podxl Klhl10 Hus1 Tbc1d9 Ccnc Pdia6 Sfrp2 Prkaa1 Prpf40a Ccl25 Epha7 Zfp523 Kif26a Mrpl14 Ro60 Xrcc2 Lrwd1 Spry1 Rnf214 U2surp Nkain3
Zmynd11 Lgr4 Smg6 Zfp319 Prkar1b Pgam1 Derpc Deup1 Cdk5rap1 Ptpn3 Nhlrc3 Necap1 Foxa1 Arl13b Snrpd3 Dexi Cyp4f17 Stc2 Foxred2 Zbtb10 Gbe1 Nemp1 Kpna2 Adprh Pax9
BC049762 Ddhd2 H2bc12 Oser1 Bcl7c Pkp1 Lrfn4 Bud31 Rln1 Apeh Ttc33 Atg2a Cpeb3 Ermp1 Ocel1 3110070M22Rik Mark1 Amotl2 Arid2 Ift46 Pnp Plekhm2 Rnpc3 Slc30a9 Cog5
C2 Snapin Nat8l Gart Btbd8 Fhl4 Sec31b Odad3 Sgpl1 Ccdc43 Paxip1 Polg2 Foxj2 Ahsa2 Srek1ip1 Setd1a Ablim1 Tcerg1 Asb3 Prr18 Macroh2a1 Bloc1s6 Tmem179b Rrn3 Nsl1
Nkapd1 Zhx1 Luc7l Efna5 Klhl32 Ms4a4d Trdmt1 Ap2a2 Srd5a3 Ephb6 Ccdc116 Lrfn1 Fbxl6 Cdip1 Cdh3 Glrx2 Usp37 Rad23b Ascc3 Sppl2b Egr2 Ism2 Rbbp5 Crip2 Epn1
Snrnp35 Nudt4 Fam185a Pcbp1 Med18 Tmem33 Ccdc171 Ppp2r5a Vamp3 Calr Rora Reep3 Gtf3c2 Trim27 Arnt2 Scaf4 Dchs2 Senp6 Ubxn11 Zfp664 Immt H2bc1 Mdh1b Zfp36 Hivep2
Tesk2 Sf3a3 Acp1 Tmem131 Kif13b Cbx1 Polr2e Chmp5 Rad54b Cenpu Klhl36 Ints7 Chka Setd5 Cnot2 Igdcc3 Wars1 Fgf4 Cep162 Ncstn Oprd1 Pold2 Mmp24 Ppm1g Cdkn1a
Wars2 Gm49342 Tob2 Ints14 Mdm4 Phyhipl Nr1h3 Zkscan17 Ralbp1 Sae1 Gde1 Faim Rpp21 Rnf115 Glmn Tmem50b Zfp583 Tepsin Rhbdd3 Mrpl12 Ccdc90b Cacna1h Nudcd2 Uspl1 Mia2
Smoc1 Mxi1 Abr Wdr36 Dis3 Papolb Ubr1 Tut7 Irx2 Setd2 Zfp12 Ppm1b Grik3 Ndfip2 Aldh7a1 Ptf1a Abcc1 Dguok Gm5617 Coil Mrps34 Acads Nr2f6 Heyl Fat4
Atg12 Polg Srsf9 Eef1a1 Trnau1ap Gdnf Garre1 Tmem39b Grin1 Kcnt1 Tbx3 Nfs1 Slc45a3 Glul Ypel1 Mcl1 Zfp280d Rps6ka2 Atad1 Gpr176 Hemk1 Adgre5 Spint1 Map3k6 Ubl3
Pkp3 Smad5 Vps37d Kpna6 Mpzl1 Plppr5 A930004D18Rik Bag1 Slc27a2 Timm23 Gmppb Shox2 Lef1 Dapk1 Dctn1 Dclre1b Elfn1 Hnrnpl Erh Lonp1 Nus1 Carmil3 Slc27a3 Trhde Zfand2b
Cad Mmp25
